histone kinase activity
Arabidopsis thaliana, Gene Ontology annotations

Catalysis of the transfer of a phosphate group to a histone.

Identifier: GO:0035173
Parent terms: is a protein kinase activity; is a histone modifying activity
Child terms with annotated genes: histone H3 kinase activity (8)
Aspect: molecular function
Evidence codes: IDA direct assay; IEA electronic annotation

Genes annotated directly (3):
- AUR1 (ataurora1): enables, IDA PMID:15722465
- AT3G13670 (Protein kinase family protein): enables, IDA PMID:28790150
- Haspin (Protein kinase superfamily protein): enables, IEA

Further genes annotated to more specific terms (6):
AT5G18190, AUR3, AT3G55810, AUR2, NIP5;1, AT3G55650
